ELMO1
Homo sapiens, Harmonizome dataset Pathway Commons Protein-Protein Interactions

engulfment and cell motility 1. This gene encodes a member of the engulfment and cell motility protein family. These proteins interact with dedicator of cytokinesis proteins to promote phagocytosis and cell migration. Increased expression of this gene and dedicator of cytokinesis 1 may promote glioma cell invasion, and single nucleotide polymorphisms in this gene may be associated with diabetic nephropathy. Alternative splicing results in multiple transcript variants. [provided by RefSeq, Aug 2013] (NCBI Entrez Gene Database, 9844)

Link: http://www.ncbi.nlm.nih.gov/gene/9844
Set type: interacting protein
Association: protein-protein associations from low-throughput or high-throughput protein-protein interaction data
Measurement: association by data aggregation

Genes (251):
ACACA, ACSL4, ACSS2, ACTA2, ACTB, ACTG1, ACTN1, ADGRB1, AGR2, AIMP1, AKT1, ALYREF, ANPEP, ANXA11, ANXA2, ANXA7, AP1B1, AP3S1, ARCN1, ARF1, ARFGEF2, ARHGAP1, ARHGDIB, ARRB1, ASAH1,
ATP6V1B2, ATP6V1H, BABAM2, BAG3, BAG6, BPNT1, BZW1, BZW2, C11orf58, CAND1, CAPG, CAPZA1, CAPZA2, CAPZB, CASP3, CBS, CCDC22, CD9, CDC42, CES2, CFL1, CLTA, CLTC, CLTCL1, COASY,
COG1, COG4, COG6, COPA, COPB1, COPB2, COPG1, COPG2, COPS2, COPS3, COPS4, COPS5, COPS6, COPS7A, COPS7B, COPS8, COPZ1, CSE1L, CUL2, CUL3, CUL4A, CYFIP1, DCTN2, DNAAF5, DNM2,
DOCK1, DOCK2, DRG1, DSTN, DTYMK, DYNC1H1, ECPAS, EFHD2, EHD1, ENO1, EPB41L2, ESYT1, EXOC4, EZR, FANCD2, FANCI, FASN, FGD1, FGR, FIG4, FLNA, FLNB, FLNC, FNTB, FUBP1,
G6PD, GAPDH, GDI1, GLMN, GNAI1, GNAI2, GNAI3, GNAO1, GNAZ, GNB2, GNE, GPA33, GPN1, HCK, HMGB1, HUWE1, ILF3, IPO4, IPO5, IQGAP1, IQGAP2, IQGAP3, JMJD6, KIF5B, KLC4,
KNTC1, KPNB1, LAP3, LASP1, LDHA, LGALS4, LTN1, LYN, MAP7, MAPK3, MAPK8, MINPP1, MROH1, MSN, MVB12A, MX1, MYH11, MYH14, MYH9, MYL12B, MYL6, MYL6B, MYO1B, MYO1C, MYO1E,
MYO1F, MYO6, NADSYN1, NAP1L1, NCKAP1, NEDD4, NPM1, NTPCR, OLA1, OSBP, OXSR1, PAICS, PCBP1, PCNA, PDCD6, PDIA3, PDXK, PFKFB2, PFKL, PFKM, PFKP, PHGDH, PIP4K2C, PKM, PLA2G4A,
PLCD3, PLEK2, PLIN3, PLS1, PPIA, PPIB, PPP2R1A, PRDX1, PRKCA, PRKDC, PRPS2, PTER, PTGS2, PYGB, RAB10, RAB11A, RAB11B, RAB5B, RAB5C, RAB7A, RAC1, RAC2, RACK1, RAN, RCC2,
RHOG, RSU1, SCP2, SEC23A, SEPTIN2, SEPTIN7, SEPTIN9, SERBP1, SERPINB1, SERPINB6, SET, SGTA, SMG1, SNX2, SPTAN1, SPTBN1, SRP14, SRP68, SRP72, ST13P4, STARD10, STAT1, STAT3, STRN3, SUPT16H,
TAGLN2, TALDO1, TKFC, TLN1, TMPO, TNPO1, TP53I3, TPM3, TPT1, TRIM28, TTC39B, UBA1, UBC, UBE2O, UBQLN1, UBXN1, UNC45A, VAC14, VPS35, VSNL1, WDR11, XPO1, XPO5, XPO7, XPOT,
ZW10
